# PMC6538418 F1

Organism: Homo sapiens
Source: Enrichr library PFOCR Pathways 2023
Set type: genes read from a pathway figure of a published paper
Resource: https://pfocr.wikipathways.org/

Genes (9):
ATG12 ATG14 ATG3 ATG5 BCL2 MAK MTOR ULK1 ULK2

Study: PMC6538418
